# actin cytoskeleton organization (GO:0030036)

Organism: Drosophila melanogaster
Source: FlyEnrichr library GO Biological Process GeneRIF Predicted zscore
Set type: genes predicted for the term from their co-expression with genes already linked to it

Genes (36):
- Cap-H2 (Chromosome associated protein H2)
- kto (kohtalo)
- Wnt5 (Wnt oncogene analog 5)
- PolQ (DNA polymerase theta)
- DCP2 (Decapping protein 2)
- robo1 (roundabout 1)
- Dark (Death-associated APAF1-related killer)
- Sos (Son of sevenless)
- tara (taranis)
- fs(1)h (female sterile (1) homeotic)
- Map205 (Microtubule-associated protein 205)
- sd (scalloped)
- Dg (Dystroglycan)
- Kdm2 (Lysine demethylase 2)
- Patronin (patronin)
- Nipped-A (Nipped-A)
- Trl (Trithorax-like)
- Ten-m (Tenascin major)
- jumu (jumeau)
- kug (kugelei)
- unc-5 (unc-5)
- fra (frazzled)
- Magi (magi)
- Dscam1 (Down syndrome cell adhesion molecule 1)
- shn (schnurri)
- PDZ-GEF (PDZ domain-containing guanine nucleotide exchange factor)
- Ino80 (INO80 complex subunit)
- RasGAP1 (Ras GTPase activating protein 1)
- Src42A (Src oncogene at 42A)
- pod1 (pod1 coronin)
- spen (split ends)
- DIP2 (DISCO Interacting Protein 2)
- kuz (kuzbanian)
- AGO1 (Argonaute-1)
- enok (enoki mushroom)
- Tollo (tollo)
